Organism: Mus musculus
Source: miEAA, NPInter precursor

microRNAs (1):
mmu-mir-455

microRNA set: NONMMUG017041
